# H3-H4 histone complex chaperone activity

Organism: Gallus gallus
Source: Gene Ontology annotations
Aspect: molecular function
Evidence codes: IBA biological aspect of ancestor

A histone chaperone that carries a H3-H4 histone complex.

Genes annotated directly (1):
- CHAF1A (chromatin assembly factor 1 subunit A): enables, IBA

Further genes annotated to more specific terms (1):
A0A8V0XAB0

Identifier: GO:0000510
Synonyms: H3-H4 histone carrier activity
Parent terms: is a histone chaperone activity
Child terms with annotated genes: ATP-dependent H3-H4 histone complex chaperone activity (1)
